neutral amino acid transport
Xenopus tropicalis, Gene Ontology annotations

The directed movement of neutral amino acids, amino acids with no net charge, into, out of or within a cell, or between cells, by means of some agent such as a transporter or pore.

Identifier: GO:0015804
Parent terms: is a amino acid transport
Child terms with annotated genes: beta-alanine transport (3); asparagine transport (1); L-glutamine transport (5); L-cystine transport (3); glycine transport (12); isoleucine transport (1); L-leucine transport (4); proline transport (4); alanine transport (6); serine transport (7); L-cysteine transport (1)
Aspect: biological process
Evidence codes: IBA biological aspect of ancestor; IEA electronic annotation; ISS sequence or structural similarity

Genes annotated directly (4):
- slc38a2 (solute carrier family 38 member 2): acts upstream of or within, ISS
- slc7a5 (solute carrier family 7 member 5): acts upstream of or within, IEA | involved in, IBA
- slc7a6 (solute carrier family 7 (amino acid transporter light chain, y+L system), member 6): acts upstream of or within, ISS
- slc7a8 (solute carrier family 7 member 8): acts upstream of or within, IEA | involved in, IBA

Genes annotated directly: involved in, IBA (4):
slc43a1, slc6a19, LOC101735172, slc43a2

Further genes annotated to more specific terms (27):
slc6a5, slc7a10, slc38a3, slc6a20, slc25a38, sfxn2, slc7a9, slc6a14, slc6a17, slc32a1, mfsd12, ctns, slc38a1, sfxn3, slc36a1, slc1a4, slc6a7, slc7a11, slc38a6, slc3a2, slc6a7l, sfxn1, slc36a4, slc38a5, slc6a14.2,
slc6a9, slc6a15
